abnormal circadian sleep/wake cycle
Mus musculus, Mouse Genome Informatics, Mammalian Phenotype annotations of single-gene genotypes

any anomaly in the cycle from wakefulness through an orderly succession of sleep states and stages that occurs on an approximately 24 hour rhythm

Identifier: MP:0020478
Parent terms: is a abnormal sleep pattern; is a abnormal circadian behavior

Genes whose perturbation gives this phenotype (12):
- Bmal1 (basic helix-loop-helix ARNT like 1): Bmal1<tm1Bra>/Bmal1<tm1Bra> PMID:16944268
- Clock (clock circadian regulator): Clock<m1Jt>/Clock<m1Jt> PMID:11050136; Clock<m1Jt>/Clock<m1Jt> PMID:11388430
- Gria2 (glutamate receptor, ionotropic, AMPA2 (alpha 2)): Gria2<tm1Lex>/Gria2<tm1Lex>
- Meis1 (Meis homeobox 1): Meis1<em1Rihw>/Meis1<em1Rihw> PMID:38314840
- Nos2 (nitric oxide synthase 2, inducible): Nos2<tm1Lau>/Nos2<tm1Lau> PMID:12738065
- Npsr1 (neuropeptide S receptor 1): Npsr1<em1Yfu>/Npsr1<+> PMID:31619542
- Per1 (period circadian clock 1): Per1<tm1Drw>/Per1<tm1Drw> PMID:15031135
- Per2 (period circadian clock 2): Per2<tm1Brd>/Per2<tm1Brd> PMID:12383239
- Qrfp (pyroglutamylated RFamide peptide): Qrfp<tm1Stak>/Qrfp<tm1Stak> PMID:27835635
- Sik3 (SIK family kinase 3): Sik3<Slp>/Sik3<+> PMID:27806374
- Slc2a1 (solute carrier family 2 (facilitated glucose transporter), member 1): Slc2a1<Rgsc200>/Slc2a1<+> PMID:31399478
- Tfap2b (transcription factor AP-2 beta): Tfap2b<em1Sleep>/Tfap2b<+> PMID:32878901; Tfap2b<em2Sleep>/Tfap2b<+> PMID:32878901; Tfap2b<tm1b(EUCOMM)Wtsi>/Tfap2b<+> PMID:32878901
